GO term: fructosamine metabolic process
Species: Canis lupus familiaris
Database: Gene Ontology annotations
Description: The chemical reactions and pathways involving fructosamine, a fructose molecule containing an amino group in place of a hydroxyl group.
Identifier: GO:0030389
Synonyms: fructosamine metabolism
Parent terms: is a amino sugar metabolic process
Child terms with annotated genes: fructosamine catabolic process (1)
Aspect: biological process
Evidence codes: IEA electronic annotation

Genes annotated directly (1):
- FN3K (fructosamine 3 kinase): involved in, IEA

Further genes annotated to more specific terms (1):
- ALDH1A1 (aldehyde dehydrogenase 1 family member A1)
